Phenotype: phasmid neuron dye filling defect
Species: Caenorhabditis elegans
Database: WormBase phenotype annotations
Description: Animals exhibit defects in dye-filling of the neuronal cells of the phasmid sensilla. In C. elegans, these neurons are commonly assayed by dye-filling with FITC, DiI or DiO.
Identifier: WBPhenotype:0002211
Parent terms: is a phasmid neuron morphology variant; is a dye filling defect

Genes whose perturbation gives this phenotype (21):
- wrm-1 (Armadillo repeat-containing protein wrm-1): (allele) WBPaper00027345; (RNAi) WBPaper00027345
- ceh-22 (Homeobox domain-containing protein;Homeobox protein ceh-22): (allele) WBPaper00006440
- tcl-2 (T-cell defective protein 2): (allele) WBPaper00005832; (RNAi) WBPaper00005832
- gon-14 (HAT C-terminal dimerization domain-containing protein): (allele) WBPaper00006440
- bro-1 (Core-binding factor subunit beta homolog bro-1): (allele) WBPaper00035069
- egl-27 (Egg-laying defective protein 27;GATA-type domain-containing protein): (allele) WBPaper00003450
- pop-1 (Protein pop-1): (allele) WBPaper00005116; (allele) WBPaper00035069
- apr-1 (Adenomatous polyposis coli protein;Adenomatous polyposis coli protein-related protein 1): (RNAi) WBPaper00027345
- lit-1 (Serine/threonine kinase NLK): (allele) WBPaper00027345; (RNAi) WBPaper00027345
- oac-48 (Acyl_transf_3 domain-containing protein): (allele) WBPaper00005188
- sys-1 (Beta-catenin homolog sys-1): (allele) WBPaper00035069; (RNAi) WBPaper00027345
- bar-1 (Beta-catenin/armadillo-related protein 1): (allele) WBPaper00027345
- gon-16: (allele) WBPaper00006440
- lin-37 (uncharacterized protein): (RNAi) WBPaper00024320
- T23G4.128: (allele) WBPaper00005188; (allele) WBPaper00035069
- lin-35 (Retinoblastoma-like protein homolog lin-35): (RNAi) WBPaper00024320
- lin-9 (Protein lin-9): (RNAi) WBPaper00024320
- nhr-25 (Nuclear hormone receptor family member nhr-25): (allele) WBPaper00035069; (RNAi) WBPaper00035069
- ceh-14 (LIM/homeobox protein ceh-14): (allele) WBPaper00042307
- tlp-1 (Zinc finger protein tlp-1): (allele) WBPaper00005188; (allele) WBPaper00035069
- rnt-1 (Runt-related transcription factor rnt-1): (allele) WBPaper00026860; (allele) WBPaper00035069
